GO term: ferric-enterobactin transmembrane transporter activity
Species: Escherichia coli K-12
Database: Gene Ontology annotations
Description: Enables the transfer of ferric-enterobactin from one side of a membrane to the other.
Identifier: GO:0015620
Parent terms: is a siderophore-iron transmembrane transporter activity
Aspect: molecular function
Evidence codes: IBA biological aspect of ancestor; IDA direct assay; IMP mutant phenotype; NAS non-traceable author statement

Genes annotated directly (6):
- fecE (ferric citrate ABC transporter ATP binding subunit): enables, IBA
- fepA (ferric enterobactin outer membrane transporter): enables, IMP PMID:2201687; IDA PMID:8471822; IMP PMID:9114029
- fepC (ferric enterobactin ABC transporter ATP binding subunit): enables, IMP PMID:1787794; IMP PMID:3011753; IBA
- fepD (ferric enterobactin ABC transporter membrane subunit FebD): enables, IMP PMID:1787794
- fepE (polysaccharide co-polymerase family protein FepE): enables, IMP PMID:2956250
- fepG (ferric enterobactin ABC transporter membrane subunit FepG): enables, IMP PMID:1787794

Complexes and other annotated entities (1):
- Ferric-enterobactin outer membrane transporter complex: enables, NAS PMID:10383757
